malaria
Homo sapiens, Harmonizome dataset GWASdb SNP-Disease Associations

A protozoan disease caused in humans by four species of the PLASMODIUM genus: PLASMODIUM FALCIPARUM; PLASMODIUM VIVAX; PLASMODIUM OVALE; and PLASMODIUM MALARIAE; and transmitted by the bite of an infected female mosquito of the genus ANOPHELES. Malaria is endemic in parts of Asia, Africa, Central and South America, Oceania, and certain Caribbean islands. It is characterized by extreme exhaustion associated with paroxysms of high FEVER; SWEATING; shaking CHILLS; and ANEMIA. Malaria in ANIMALS is caused by other species of plasmodia.. Malaria is a parasitic disease characterized as a vector-borne arthropod infectious acute or chronic disease caused by the presence of sporozoan parasites of the genus Plasmodium in the red blood cells, transmitted from an infected to an uninfected individual by the bite of anopheline mosquitoes, and characterized by periodic attacks of chills and fever that coincide with mass destruction of blood cells and the release of toxic substances by the parasite at the end of each reproductive cycle. Occurrance is widespread in tropical and subtropical regions, including parts of the Americas, Asia, and Africa.|A protozoan infection caused by the genus Plasmodium. There are four species of Plasmodium that can infect humans: Plasmodium falciparum, vivax, ovale, and malariae. It is transmitted to humans by infected mosquitoes. Signs and symptoms include paroxysmal high fever, sweating, chills, and anemia.|An Aconoidasida infectious disease characterized as a vector-borne infectious disease caused by the presence of protozoan parasites of the genus Plasmodium in the red blood cells, transmitted from an infected to an uninfected individual by the bite of anopheline mosquitoes, and characterized by periodic attacks of chills and fever that coincide with mass destruction of blood cells and the release of toxic substances by the parasite at the end of each reproductive cycle. (Experimental Factor Ontology, EFO_0001068)

Link: http://jjwanglab.org/gwasdb/gwasdb2/gwasdb2/go_trait/DOID:12365
Set type: disease
Association: gene-disease associations by manual GWAS curation
Measurement: genetic association by data aggregation from genome-wide association and other genetic association studies

Genes (46):
- HBB (hemoglobin subunit beta)
- OR51F1 (olfactory receptor family 51 subfamily F member 1)
- OR51B5 (olfactory receptor family 51 subfamily B member 5)
- ABO (ABO, alpha 1-3-N-acetylgalactosaminyltransferase and alpha 1-3-galactosyltransferase)
- ATP2B4 (ATPase plasma membrane Ca2+ transporting 4)
- CDH13 (cadherin 13)
- POMGNT2 (protein O-linked mannose N-acetylglucosaminyltransferase 2 (beta 1,4-))
- ZNF804A (zinc finger protein 804A)
- DDC (dopa decarboxylase)
- NR1I2 (nuclear receptor subfamily 1 group I member 2)
- OR51E2 (olfactory receptor family 51 subfamily E member 2)
- MAST2 (microtubule associated serine/threonine kinase 2)
- DIS3L2 (DIS3 like 3'-5' exoribonuclease 2)
- SLC24A3 (solute carrier family 24 member 3)
- MTHFD1L (methylenetetrahydrofolate dehydrogenase (NADP+ dependent) 1 like)
- PLXNA4 (plexin A4)
- CNNM1 (cyclin and CBS domain divalent metal cation transport mediator 1)
- PRKN (parkin RBR E3 ubiquitin protein ligase)
- PLEKHA6 (pleckstrin homology domain containing A6)
- FAM53B (family with sequence similarity 53 member B)
- CIAPIN1 (cytokine induced apoptosis inhibitor 1)
- MAML2 (mastermind like transcriptional coactivator 2)
- STON2 (stonin 2)
- WWOX (WW domain containing oxidoreductase)
- MTMR10 (myotubularin related protein 10)
- MEIS1 (Meis homeobox 1)
- ARHGAP26 (Rho GTPase activating protein 26)
- HNMT (histamine N-methyltransferase)
- POLR2C (RNA polymerase II subunit C)
- STAC (SH3 and cysteine rich domain)
- TSHZ2 (teashirt zinc finger homeobox 2)
- HNRNPUL1 (heterogeneous nuclear ribonucleoprotein U like 1)
- OR13D1 (olfactory receptor family 13 subfamily D member 1)
- CHST11 (carbohydrate sulfotransferase 11)
- GABRG3 (gamma-aminobutyric acid type A receptor subunit gamma3)
- LRRTM4 (leucine rich repeat transmembrane neuronal 4)
- LOC648987
- RYR2 (ryanodine receptor 2)
- ZNF329 (zinc finger protein 329)
- HIVEP3 (HIVEP zinc finger 3)
- OPCML (opioid binding protein/cell adhesion molecule like)
- LOC400927
- LINC01587 (long independently transcribed non-coding RNA 1587)
- DCLK1 (doublecortin like kinase 1)
- DEPTOR (DEP domain containing MTOR interacting protein)
- ARHGEF37 (Rho guanine nucleotide exchange factor 37)
